Transcription factor: DLX4 (distal-less homeobox 4)
Species: Homo sapiens
Database: ChEA3 tissue library, fibroblast
Content: genes co-expressed with the factor in samples of this tissue

Co-expressed genes (300):
RP3-461P17.6, OR9I1, RPL12P5, GAPDHP26, MPPE1P1, RP11-330M2.3, MOCS1P1, RP11-177N22.2, AC136352.3, RP11-311B14.1, RP11-326K13.2, CTD-2540L5.9, AC007395.4, HSPE1P19, CTC-559E9.9, AC002486.2, ABBA01000934.1, RP11-477E3.2, RP5-1100E15.4, RP3-419C19.2, PRR13P7, NCOR1P3, SPDYE19P, KRT32, RANP3,
DUSP9, RP5-1136G2.1, ARMC8P1, FAM151A, TLX3, AC090505.5, CTD-2544L4.1, NKX2-8, AC005077.8, IL9RP4, GEMIN4, HS6ST2, AL589743.1, POU4F1, PDX1, SPINK2, NACA2, RPS2, HOXB9, MAGEA6, PRDM13, CLEC4F, OR7E21P, BARHL2, PRPH,
CDX2, AC016717.1, RP6-24A23.6, E2F6P4, CPS1, WARS1P1, MCIDAS, RPS4X, MTARC1, IL9RP3, MAGEA1, RHOXF1P3, LMTK1, SMIM45, RP11-540B6.2, XRCC6P4, NUP62CL, ALPP, MSLN, AMOT, KRT18P25, FOXN4, PRDX2P2, MYBL2, AC073063.10,
HEY1, RPL39, ECEL1, DCLK3, SHISA8, IRS4, RPS26P54, SPDYC, LBX1, NKX2-4, NKX2-5, TPD52, EEF1A2, FOXC1, ZNF768, RP11-241F15.3, HOXD13, DARS2, HMX1, CT47A12, RPL35AP3, MCM2, SHMT1, DNAJC19P8, KRT18P42,
CTD-2102P23.1, RPL7A, LSMEM1, ZPR1P1, KRT87P, EN2, TOMM20P1, RP11-392E22.5, PARP1, XK, LHX2, STOX1, RP11-175P19.2, PAQR6, KRT18P44, NPM1P45, CT45A5, FAHD2B, PRSS56, GAGE12J, HOXC13, FLT4, CT83, RP11-63P12.2, RPSAP16,
ALPI, FOXRED2, CYP4F32P, CD207, NUP210, HSPA9P1, DDX11, PFDN6, ZNF734P, NIFKP1, BOD1P1, MAGEA2B, DHFR, GS1-410F4.5, TMEM139, C1QL4, MAGEB2, HAPLN2, RP11-32B5.1, RP11-97C18.1, RP11-626A5.2, PRSS21, GBX1, RFC5, RPL12P23,
GLP2R, RPL24, RP11-671E7.1, FANCI, CHCHD3P3, CT45A1, TCOF1, RP11-430L17.1, H1-0, LMNB1, CTC-295J13.3, AC006539.2, RADX, ALDH5A1, TRGC1, FOLR1, EEF1G, CT45A6, DUSP15, PHB1P7, SMC1A, SFTA3, KCNQ1, RP11-788M5.3, ADRA2C,
BRD7P5, RP11-792A8.1, SAGE1, RP11-439M15.1, MCM7, GAGE2E, MYOM2, TAB3P1, RPL30P2, CNTNAP4, GSTM3P1, ACTL8, CFAP251, CT45A3, KRT80, MCM3, CH17-53B9.2, TTL, HNRNPA1P39, NKX2-1, TRGC2, POTEB, IPPKP1, RP11-193H5.2, POLE,
HNRNPA1P57, POLD1, SMARCE1P3, RP11-1094M14.8, RP11-457K10.2, ELOCP3, PKN3, MAGEA2, CT45A10, AK2, PAICSP2, NOS2, SLC25A24P1, EXO1, NONO, GAGE12H, RNF138, RPL36A, HNRNPA1P28, SUMO2P17, BCOR, LPL, AK6P2, OTX1, RP11-707G14.8,
RBBP7, BTF3L4P4, ZFYVE9P1, RPS17, SSRP1, HNRNPA1P18, XAGE2, RPL4, GIPC3, CLIC4P2, ZNF493, CEBPA, PDE1A, AC002069.5, PIGUP1, RPS7, RP11-613E4.5, RP11-546B8.6, CPVL, SOX30, CA2, FCF1P10, CDC42P4, CSPG5, CKMT1B,
HDAC1, SDHA, RPL37, MAOB, ZNF664, CDKN2C, CDC25A, CDT1, RECQL4, PRSS30P, RPS27P29, RPL7P48, GPR156, ALPG, DADB-110M10.7, XXBAC-BPG32J3.19, CDK2, CTD-3233P19.7, AMTN, PDE2A, SNRNP200, CSAG3, SLC4A1, FTCD, IGLVIVOR22-1,
FEM1A, ANO2, CCT5, TROAP, HELT, AC010894.4, KRT18P36, CDC7, KHDRBS1, RP11-110J1.2, SUMO2P20, ESX1, SYNGR4, C11orf52, COQ8A, KRT86, NSUN2, KRT8P44, RP4-736I12.1, ARRB2, BANF1P3, KLRC3, KLRC2, RP5-882O7.4, CHTF18
